Phenotype: Dysmetria
Species: Homo sapiens
Database: Human Phenotype Ontology gene annotations
Description: A type of ataxia characterized by the inability to carry out movements with the correct range and motion across the plane of more than one joint related to incorrect estimation of the distances required for targeted movements.
Identifier: HP:0001310
Synonyms: Lack of coordination of movement
Parent terms: is a Ataxia
Child terms with annotated genes: Limb dysmetria (20)

Genes with this phenotype in their diseases (179):
- XRCC1: spinocerebellar ataxia, autosomal recessive 26 (OMIM:617633, 1/1)
- PMPCA: Autosomal recessive cerebelloparenchymal disorder type 3 (ORPHA:1170, very frequent); autosomal recessive spinocerebellar ataxia 2 (OMIM:213200, 17/17)
- CACNA1G: spinocerebellar ataxia 42, early-onset, severe, with neurodevelopmental deficits (OMIM:618087, 2/2)
- AP5Z1: hereditary spastic paraplegia 48 (OMIM:613647, 1/2)
- BAIAP2: developmental and epileptic encephalopathy 120 (OMIM:621468, 1/1)
- POU4F1: Non-progressive cerebellar ataxia with intellectual disability (ORPHA:314647, frequent); ataxia, intention tremor, and hypotonia syndrome, childhood-onset (OMIM:619352, 1/4)
- PITRM1: spinocerebellar ataxia, autosomal recessive 30 (OMIM:619405, 3/4)
- GTF2IRD1: Williams syndrome (ORPHA:904, very frequent)
- ADPRS: neurodegeneration, childhood-onset, stress-induced, with variable ataxia and seizures (OMIM:618170, 3/16)
- TPP1: autosomal recessive spinocerebellar ataxia 7 (OMIM:609270, 1/1); Childhood-onset autosomal recessive slowly progressive spinocerebellar ataxia (ORPHA:284324, frequent)
- SHMT2: neurodevelopmental disorder with cardiomyopathy, spasticity, and brain abnormalities (OMIM:619121, 3/4)
- CACNA1A: spinocerebellar ataxia type 6 (OMIM:183086, 1/5)
- TSPOAP1: dystonia 22, juvenile-onset (OMIM:620453, 1/3)
- HTRA1: cerebral arteriopathy, autosomal recessive, with subcortical infarcts and leukoencephalopathy 2 (OMIM:600142, 1/1)
- PPP2R2B: spinocerebellar ataxia type 12 (OMIM:604326)
- LAMP2 (lysosome associated membrane protein 2): Danon disease (ORPHA:34587, very rare)
- NOP56: Spinocerebellar ataxia type 36 (ORPHA:276198, frequent)
- TOP3A: progressive external ophthalmoplegia with mitochondrial DNA deletions, autosomal recessive 5 (OMIM:618098, 1/1)
- REPS1: neurodegeneration with brain iron accumulation 7 (OMIM:617916, 1/2)
- GTPBP2: Jaberi-Elahi syndrome (OMIM:617988, 3/3)
- ABCB7: X-linked sideroblastic anemia with ataxia (OMIM:301310, 3/3); X-linked sideroblastic anemia and spinocerebellar ataxia (ORPHA:2802, occasional)
- NDUFAF2 (NADH:ubiquinone oxidoreductase complex assembly factor 2): mitochondrial complex I deficiency, nuclear type 10 (OMIM:618233)
- ATN1: Dentatorubral pallidoluysian atrophy (ORPHA:101, frequent)
- TECPR2: hereditary spastic paraplegia 49 (OMIM:615031); Hereditary sensory and autonomic neuropathy due to TECPR2 mutation (ORPHA:320385, frequent)
- DNAJC30: Williams syndrome (ORPHA:904, very frequent)
- ABHD12: PHARC syndrome (OMIM:612674)
- AFG3L2: Early-onset spastic ataxia-myoclonic epilepsy-neuropathy syndrome (ORPHA:313772, frequent); spastic ataxia 5 (OMIM:614487, 1/1)
- AASS: Hyperlysinemia (ORPHA:2203, occasional)
- SLC5A6: peripheral motor neuropathy, childhood-onset, biotin-responsive (OMIM:619903, 1/5)
- METTL27: Williams syndrome (ORPHA:904, very frequent)
- FEM1B: neurodevelopmental disorder with behavioral, ear, and skeletal abnormalities (OMIM:621263, 1/1)
- WARS2: WARS2-related combined oxidative phosphorylation defect (ORPHA:572798, occasional); neurodevelopmental disorder, mitochondrial, with abnormal movements and lactic acidosis, with or without seizures (OMIM:617710, 1/1)
- ELN: Williams syndrome (ORPHA:904, very frequent)
- OFD1: Joubert syndrome 10 (OMIM:300804, 1/1)
- ITPR1: spinocerebellar ataxia type 29 (OMIM:117360, 24/26); Spinocerebellar ataxia type 29 (ORPHA:208513, very frequent)
- TMEM106B: leukodystrophy, hypomyelinating, 16 (OMIM:617964, 1/4)
- TCTN2: Joubert syndrome 24 (OMIM:616654)
- ATXN1: Spinocerebellar ataxia type 1 (ORPHA:98755, occasional); spinocerebellar ataxia type 1 (OMIM:164400)
- TBL2: Williams syndrome (ORPHA:904, very frequent)
- GRID2: autosomal recessive spinocerebellar ataxia 18 (OMIM:616204, 3/3)
- TMEM63A: leukodystrophy, hypomyelinating, 19, transient infantile (OMIM:618688, 1/4)
- RFC2: Williams syndrome (ORPHA:904, very frequent)
- PTRH2: Infantile multisystem neurologic-endocrine-pancreatic disease (ORPHA:456312, frequent); neurologic, endocrine, and pancreatic disease, multisystem, infantile-onset 1 (OMIM:616263, 1/1)
- PPP2R5C (protein phosphatase 2 regulatory subunit B'gamma): Houge-Janssens syndrome 4 (OMIM:621185, 1/2)
- ABCD1: X-linked cerebral adrenoleukodystrophy (ORPHA:139396, occasional)
- BAZ1B: Williams syndrome (ORPHA:904, very frequent)
- ATG5: spinocerebellar ataxia, autosomal recessive 25 (OMIM:617584, 2/2)
- CLIP2: Williams syndrome (ORPHA:904, very frequent)
- ACBD5: retinal dystrophy with leukodystrophy (OMIM:618863, 1/1)
- LMNB1: Adult-onset autosomal dominant leukodystrophy (ORPHA:99027, occasional)
- ANO10: Adult-onset autosomal recessive cerebellar ataxia (ORPHA:284289, frequent); autosomal recessive spinocerebellar ataxia 10 (OMIM:613728)
- PEX2 (peroxisomal biogenesis factor 2): peroxisome biogenesis disorder 5B (OMIM:614867)
- POLR3A: Tremor-ataxia-central hypomyelination syndrome (ORPHA:447896, frequent); leukodystrophy, hypomyelinating, 7, with or without oligodontia and/or hypogonadotropic hypogonadism (OMIM:607694)
- CLN5: neuronal ceroid lipofuscinosis 5 (OMIM:256731, occasional)
- MAG: hereditary spastic paraplegia 75 (OMIM:616680, 3/3); Autosomal recessive spastic paraplegia type 75 (ORPHA:459056, very frequent)
- UROC1: urocanic aciduria (OMIM:276880, 1/1)
- NFASC: neurodevelopmental disorder with central and peripheral motor dysfunction (OMIM:618356)
- TBP: spinocerebellar ataxia type 17 (OMIM:607136)
- KIF1A: spastic paraplegia 30A, autosomal dominant (OMIM:610357, frequent); hereditary spastic paraplegia 30B (OMIM:620607, 3/13)
- RNASEH1: progressive external ophthalmoplegia with mitochondrial DNA deletions, autosomal recessive 2 (OMIM:616479, 1/4)
- MSTO1: mitochondrial myopathy-cerebellar ataxia-pigmentary retinopathy syndrome (OMIM:617675); Mitochondrial myopathy-cerebellar ataxia-pigmentary retinopathy syndrome (ORPHA:502423, frequent)
- CTDP1: Congenital cataracts-facial dysmorphism-neuropathy syndrome (ORPHA:48431, occasional)
- ATXN10: Spinocerebellar ataxia type 10 (ORPHA:98761, frequent); spinocerebellar ataxia type 10 (OMIM:603516)
- PLD3: spinocerebellar ataxia 46 (OMIM:617770)
- HIBCH: 3-hydroxyisobutyryl-CoA hydrolase deficiency (OMIM:250620, 1/1)
- LRPPRC: congenital lactic acidosis, Saguenay-Lac-Saint-Jean type (OMIM:220111, 1/10)
- COQ5: coenzyme q10 deficiency, primary, 9 (OMIM:619028, 2/3)
- LIMK1: Williams syndrome (ORPHA:904, very frequent)
- MARS2: spastic ataxia 3 (OMIM:611390, 31/54); Autosomal recessive spastic ataxia with leukoencephalopathy (ORPHA:314603, frequent)
- IFRD1: Spinocerebellar ataxia type 18 (ORPHA:98771, frequent)
- FKBP6: Williams syndrome (ORPHA:904, very frequent)
- TUBA4A: spastic ataxia 11, autosomal dominant (OMIM:621226, 14/19)
- GJB1: X-linked progressive cerebellar ataxia (ORPHA:1175, frequent); Charcot-Marie-Tooth disease X-linked dominant 1 (OMIM:302800, occasional)
- EBF3: hypotonia, ataxia, and delayed development syndrome (OMIM:617330, 1/3)
- OGDH: oxoglutaricaciduria (OMIM:203740, 1/2)
- ELFN1: Dursun-Ozgul neurodevelopmental syndrome (OMIM:621344, 2/2)
- NCF1: Williams syndrome (ORPHA:904, very frequent)
- GTF2IRD2 (GTF2I repeat domain containing 2): Williams syndrome (ORPHA:904, very frequent)
- B4GALNT1: hereditary spastic paraplegia 26 (OMIM:609195)
- SMC5 (structural maintenance of chromosomes 5): Atelis syndrome 2 (OMIM:620185, 1/4)
- MYORG: basal ganglia calcification, idiopathic, 7, autosomal recessive (OMIM:618317)
- ADGRG1: bilateral frontoparietal polymicrogyria (OMIM:606854, 3/3); Bilateral perisylvian polymicrogyria (ORPHA:98889, occasional)
- SLC25A46: neuropathy, hereditary motor and sensory, type 6B (OMIM:616505, 1/6)
- ATXN2: spinocerebellar ataxia type 2 (OMIM:183090)
- GTF2I: Williams syndrome (ORPHA:904, very frequent)
- MTTP: Abetalipoproteinemia (ORPHA:14, occasional)
- SRPX2: Bilateral perisylvian polymicrogyria (ORPHA:98889, occasional)
- ATP1A3 (ATPase Na+/K+ transporting subunit alpha 3): cerebellar ataxia-areflexia-pes cavus-optic atrophy-sensorineural hearing loss syndrome (OMIM:601338, 2/10)
- PIK3R5: ataxia with oculomotor apraxia type 3 (OMIM:615217, 4/4)
- SACS: Autosomal recessive spastic ataxia of Charlevoix-Saguenay (ORPHA:98, frequent); Charlevoix-Saguenay spastic ataxia (OMIM:270550)
- PRNP: Huntington disease-like 1 (OMIM:603218); Huntington disease-like 1 (ORPHA:157941, occasional)
- COA7 (cytochrome c oxidase assembly factor 7): spinocerebellar ataxia, autosomal recessive, with axonal neuropathy 3 (OMIM:618387, 1/1)
- DEGS1: leukodystrophy, hypomyelinating, 18 (OMIM:618404)
- INPP4A: neurodevelopmental disorder with growth impairment, quadriparesis, and poor or absent speech (OMIM:621354, 1/1)
- GJC2: hereditary spastic paraplegia 44 (OMIM:613206)
- UCHL1: early-onset progressive neurodegeneration-blindness-ataxia-spasticity syndrome (OMIM:615491)
- GPAA1 (glycosylphosphatidylinositol anchor attachment 1): Neurodevelopmental delay-seizures-ophthalmic anomalies-osteopenia-cerebellar atrophy syndrome (ORPHA:529665, frequent); glycosylphosphatidylinositol biosynthesis defect 15 (OMIM:617810, 6/6)
- GRM1: autosomal recessive spinocerebellar ataxia 13 (OMIM:614831, 11/11); spinocerebellar ataxia 44 (OMIM:617691, 2/2); Autosomal recessive congenital cerebellar ataxia due to MGLUR1 deficiency (ORPHA:324262, frequent)
- FMR1: Fragile X-associated tremor/ataxia syndrome (ORPHA:93256, very frequent); fragile X-associated tremor/ataxia syndrome (OMIM:300623)
- FTH1: neurodegeneration with brain iron accumulation 9 (OMIM:620669, 1/5)
- MMADHC (metabolism of cobalamin associated D): methylmalonic aciduria and homocystinuria type cblD (OMIM:277410, 1/1)
- VWA3B (von Willebrand factor A domain containing 3B): spinocerebellar ataxia, autosomal recessive 22 (OMIM:616948)
- SLC7A6OS: epilepsy, progressive myoclonic, 12 (OMIM:619191, 3/6)
- MRE11: ataxia-telangiectasia-like disorder 1 (OMIM:604391, 1/2); Ataxia-telangiectasia-like disorder (ORPHA:251347, frequent)
- KIF1C: Autosomal spastic paraplegia type 58 (ORPHA:397946, frequent); spastic ataxia 2 (OMIM:611302, 7/7)
- MAL: leukodystrophy, hypomyelinating, 28 (OMIM:620978, 1/1)
- CTSA: brain small vessel disease 6 with leukoencephalopathy (OMIM:621394, 1/1)
- SCO2 (synthesis of cytochrome C oxidase 2): cardioencephalomyopathy, fatal infantile, due to cytochrome c oxidase deficiency 1 (OMIM:604377, 1/1)
- PEX16: peroxisome biogenesis disorder 8B (OMIM:614877, 2/4)
- COQ4: neonatal encephalomyopathy-cardiomyopathy-respiratory distress syndrome (OMIM:616276, 1/1)
- RARS1: RARS-related autosomal recessive hypomyelinating leukodystrophy (ORPHA:438114, frequent); leukodystrophy, hypomyelinating, 9 (OMIM:616140, 1/4)
- SLC13A3: leukoencephalopathy, acute reversible, with increased urinary alpha-ketoglutarate (OMIM:618384, 1/2)
- PRICKLE1: epilepsy, progressive myoclonic, 1B (OMIM:612437)
- PRKCG: spinocerebellar ataxia type 14 (OMIM:605361)
- TMEM270: Williams syndrome (ORPHA:904, very frequent)
- TTC19: mitochondrial complex III deficiency nuclear type 2 (OMIM:615157, 1/4)
- STUB1: spinocerebellar ataxia 48 (OMIM:618093)
- SLC9A1: Lichtenstein-Knorr syndrome (OMIM:616291, 3/3)
- VLDLR: cerebellar ataxia, impaired intellectual development, and dysequilibrium syndrome 1 (OMIM:224050)
- LIG3: mitochondrial DNA depletion syndrome 20 (mngie type) (OMIM:619780, 1/7)
- EIF4H (eukaryotic translation initiation factor 4H): Williams syndrome (ORPHA:904, very frequent)
- CAMTA1: Non-progressive cerebellar ataxia with intellectual disability (ORPHA:314647, frequent); cerebellar dysfunction with variable cognitive and behavioral abnormalities (OMIM:614756, 5/11)
- CACNA2D2: cerebellar atrophy with seizures and variable developmental delay (OMIM:618501)
- FA2H: hereditary spastic paraplegia 35 (OMIM:612319); Autosomal recessive spastic paraplegia type 35 (ORPHA:171629, frequent)
- SCN8A: cognitive impairment with or without cerebellar ataxia (OMIM:614306, 1/1)
- IRF2BPL: neurodevelopmental disorder with regression, abnormal movements, loss of speech, and seizures (OMIM:618088)
- CWF19L1: autosomal recessive spinocerebellar ataxia 17 (OMIM:616127, 4/4); Autosomal recessive cerebellar ataxia due to CWF19L1 deficiency (ORPHA:453521, frequent)
- RFC4: Morimoto-Ryu-Malicdan neuromuscular syndrome (OMIM:621010, 1/1)
- WDR81: cerebellar ataxia, impaired intellectual development, and dysequilibrium syndrome 2 (OMIM:610185)
- CCDC88C: spinocerebellar ataxia type 40 (OMIM:616053, 2/2); Spinocerebellar ataxia type 40 (ORPHA:423275, frequent)
- SFXN4: growth and developmental delay-hypotonia-vision impairment-lactic acidosis syndrome (OMIM:615578, 1/2)
- PDYN: spinocerebellar ataxia type 23 (OMIM:610245); Spinocerebellar ataxia type 23 (ORPHA:101108, frequent)
- XRCC4: short stature, microcephaly, and endocrine dysfunction (OMIM:616541)
- LAGE3: Galloway-Mowat syndrome 2, X-linked (OMIM:301006, 1/3)
- CAPN1: autosomal recessive spastic paraplegia type 76 (OMIM:616907, 6/12)
- SAMD9L: ataxia-pancytopenia syndrome (OMIM:159550); spinocerebellar ataxia 49 (OMIM:619806, 7/9)
- ELOVL1: ichthyotic keratoderma, spasticity, hypomyelination, and dysmorphic facial features (OMIM:618527, 1/2)
- SPART: Troyer syndrome (OMIM:275900, 2/2)
- ATP6AP2: X-linked intellectual disability, Hedera type (ORPHA:93952, occasional)
- FXN: Friedreich ataxia (ORPHA:95, frequent)
- POLG: Recessive mitochondrial ataxia syndrome (ORPHA:94125, frequent); sensory ataxic neuropathy, dysarthria, and ophthalmoparesis (OMIM:607459, 1/7); Spinocerebellar ataxia with epilepsy (ORPHA:254881, frequent)
- SYNE1: Autosomal recessive ataxia, Beauce type (ORPHA:88644, occasional); autosomal recessive ataxia, Beauce type (OMIM:610743)
- OPA1: Behr syndrome (OMIM:210000, 2/4)
- SQSTM1: neurodegeneration with ataxia, dystonia, and gaze palsy, childhood-onset (OMIM:617145)
- SLC25A15: ornithine translocase deficiency (OMIM:238970, 1/2)
- TGM6: Spinocerebellar ataxia type 35 (ORPHA:276193, frequent); spinocerebellar ataxia type 35 (OMIM:613908, 11/11)
- CHP1: spastic ataxia 9, autosomal recessive (OMIM:618438, 2/2)
- RUSC2: intellectual developmental disorder, autosomal recessive 61 (OMIM:617773, 1/3)
- PNPLA8 (patatin like domain 8, phospholipase A2): mitochondrial myopathy-lactic acidosis-deafness syndrome (OMIM:251950, 1/1)
- NEU1: sialidosis type 2 (OMIM:256550); Juvenile sialidosis type 2 (ORPHA:93399, occasional); Congenital sialidosis type 2 (ORPHA:93400, occasional)
- SPTBN2: autosomal recessive spinocerebellar ataxia 14 (OMIM:615386, 3/3); Spectrin-associated autosomal recessive cerebellar ataxia (ORPHA:352403, frequent); spinocerebellar ataxia type 5 (OMIM:600224, 1/1)
- TTPA: Ataxia with vitamin E deficiency (ORPHA:96, frequent); familial isolated deficiency of vitamin E (OMIM:277460, 1/1)
- GFAP (glial fibrillary acidic protein): Alexander disease (OMIM:203450, 1/1)
- CRAT: neurodegeneration with brain iron accumulation 8 (OMIM:617917, 1/1)
- EXOSC5: cerebellar ataxia, brain abnormalities, and cardiac conduction defects (OMIM:619576, 1/2)
- COG8: COG8-congenital disorder of glycosylation (OMIM:611182, 1/1)
- PLA2G6: neurodegeneration with brain iron accumulation 2B (OMIM:610217)
- RFC1: Cerebellar ataxia with neuropathy and bilateral vestibular areflexia syndrome (ORPHA:504476, frequent)
- ERMARD: 6q terminal deletion syndrome (ORPHA:75857, frequent)
- ATP1A2: migraine, familial hemiplegic, 2 (OMIM:602481, 1/8)
- TIMMDC1: mitochondrial complex I deficiency, nuclear type 31 (OMIM:618251, 1/3)
- PI4KA: Bilateral perisylvian polymicrogyria (ORPHA:98889, occasional); Gastrointestinal Defects and Immunodeficiency Syndrome 2 (OMIM:619708, 2/5)
- CAV1: partial lipodystrophy, congenital cataracts, and neurodegeneration syndrome (OMIM:606721)
- POLR3B (RNA polymerase III subunit B): leukodystrophy, hypomyelinating, 8, with or without oligodontia and/or hypogonadotropic hypogonadism (OMIM:614381, 11/11); leukodystrophy, hypomyelinating, 7, with or without oligodontia and/or hypogonadotropic hypogonadism (OMIM:607694)
- NGLY1 (N-glycanase 1): congenital disorder of deglycosylation 1 (OMIM:615273)
- PMPCB: multiple mitochondrial dysfunctions syndrome 6 (OMIM:617954, 1/5)
- STX1A: Williams syndrome (ORPHA:904, very frequent)
- IVD: Isovaleric acidemia (ORPHA:33, occasional)
- PLP1: hereditary spastic paraplegia 2 (OMIM:312920)
- PMM2: PMM2-congenital disorder of glycosylation (OMIM:212065, 1/3)
- TWNK: sensory ataxic neuropathy, dysarthria, and ophthalmoparesis (OMIM:607459, 1/7)
- VPS37D: Williams syndrome (ORPHA:904, very frequent)
- SPG7: hereditary spastic paraplegia 7 (OMIM:607259, 13/35)
- BUD23: Williams syndrome (ORPHA:904, very frequent)
- PRDM13: cerebellar dysfunction, impaired intellectual development, and hypogonadotropic hypogonadism (OMIM:619761, 3/3)
- LNPK: neurodevelopmental disorder with epilepsy and hypoplasia of the corpus callosum (OMIM:618090, 1/3)
- YME1L1: optic atrophy 11 (OMIM:617302, 3/4)
- ATXN7: Spinocerebellar ataxia type 7 (ORPHA:94147, obligate); spinocerebellar ataxia 7 (OMIM:164500)
- BRAT1: neurodevelopmental disorder with cerebellar atrophy and with or without seizures (OMIM:618056)

Further genes annotated to more specific terms (14):
- CYP7B1 (cytochrome P450 family 7 subfamily B member 1)
- DAB1 (DAB adaptor protein 1)
- GBA2 (glucosylceramidase beta 2)
- JAM2 (junctional adhesion molecule 2)
- KCNC3 (potassium voltage-gated channel subfamily C member 3)
- NAA60 (N-alpha-acetyltransferase 60, NatF catalytic subunit)
- NF1 (neurofibromin 1)
- PDGFB (platelet derived growth factor subunit B)
- PDGFRB (platelet derived growth factor receptor beta)
- RRM2B (ribonucleotide reductase regulatory TP53 inducible subunit M2B)
- SLC20A2 (solute carrier family 20 member 2)
- WASHC5 (WASH complex subunit 5)
- XPR1 (xenotropic and polytropic retrovirus receptor 1)
- ZFHX3 (zinc finger homeobox 3)
